# Alpers syndrome

Organism: Homo sapiens
Source: Enrichr library Jensen DISEASES
Set type: genes associated with a disease
Resource: http://diseases.jensenlab.org/

Genes (10):
- TK2 (thymidine kinase 2)
- DGUOK (deoxyguanosine kinase)
- DARS2 (aspartyl-tRNA synthetase 2, mitochondrial)
- SLC25A4 (solute carrier family 25 member 4)
- POLG (DNA polymerase gamma, catalytic subunit)
- MT-TK (mitochondrially encoded tRNA lysine)
- PARS2 (prolyl-tRNA synthetase 2, mitochondrial)
- MPV17 (mitochondrial inner membrane protein MPV17)
- NARS2 (asparaginyl-tRNA synthetase 2, mitochondrial)
- FARS2 (phenylalanyl-tRNA synthetase 2, mitochondrial)
